Organism: Homo sapiens
Source: Harmonizome dataset COSMIC Cell Line Gene CNV Profiles
Set type: cell line
Association: gene-cell line associations by copy number variation of gene across cell lines
Measurement: copy number variation by microarray

Low copy number (4):
- FAM30A (family with sequence similarity 30 member A)
- FAM66A (family with sequence similarity 66 member A)
- LOC649352 (ubiquitin carboxyl-terminal hydrolase 17-like protein 2-like)
- ADAM6 (ADAM metallopeptidase domain 6 (pseudogene))

Gene set: EB-3
disease: Burkitts lymphoma (Cell Line Ontology, CLO_0002874)
